Organism: Homo sapiens
Source: Probes & Drugs

Targets (6):
- DRD2 (dopamine receptor D2): biochemical pActivity 6.0
- DRD5 (dopamine receptor D5): biochemical pActivity 6.95
- HRH1 (histamine receptor H1): cellular pActivity 8.0
- DRD1 (dopamine receptor D1): biochemical pActivity 6.95
- DRD4 (dopamine receptor D4): biochemical pActivity 5.9
- DRD3 (dopamine receptor D3): biochemical pActivity 5.53

Compound: PD179246
